GO term: cerebellar granular layer development
Species: Bos taurus
Database: Gene Ontology annotations
Description: The process whose specific outcome is the progression of the cerebellar granule layer over time, from its formation to the mature structure. The granular layer is the innermost layer of the cerebellar cortex. This layer contains densely packed small neurons, mostly granule cells. Some Golgi cells are found at the outer border. Granule neurons send parallel fibers to the upper molecular layer, where they synapse with Purkinje cell dendrites. Mossy fibers from the pontine nuclei in the white matter synapse with granule cell axons, Golgi cell axons and unipolar brush interneuron axons at cerebellar glomeruli in the granule cell layer.
Identifier: GO:0021681
Parent terms: is a animal gross anatomical part developmental process; part of cerebellar cortex development
Child terms with annotated genes: cerebellar granular layer morphogenesis (4)
Aspect: biological process
Evidence codes: IEA electronic annotation; ISS sequence or structural similarity

Genes annotated directly (2):
- FAIM2 (Fas apoptotic inhibitory molecule 2): involved in, IEA; ISS
- TTBK2 (tau tubulin kinase 2): involved in, IEA

Further genes annotated to more specific terms (4):
CBLN1, GRID2, PROX1, KIF14
